Organism: Homo sapiens
Source: Enrichr library Rare Diseases GeneRIF Gene Lists
Set type: genes associated with a disease
Resource: https://www.ncbi.nlm.nih.gov/gene/about-generif

Genes (24):
TLR6, PTGS2, IL1B, MAP1LC3B, IL1A, GABARAPL2, HMGB1, NLRC4, MYD88, TLR2, SFTPD, IL6, NFKB1, DEFB4A, NAIP, MBL2, PPBP, SFTPA1, NFKBIZ, LILRA2, PARVB, TLR5, STING1, TLR4

Gene list: Legionellosis
